positive regulation of receptor-mediated endocytosis (GO:0048260)
Homo sapiens, miEAA, GO Annotations indirect mature

microRNAs (440):
hsa-let-7c-5p, hsa-let-7g-5p, hsa-miR-101-3p, hsa-miR-106a-5p, hsa-miR-106b-3p, hsa-miR-106b-5p, hsa-miR-10a-5p, hsa-miR-1183, hsa-miR-1193, hsa-miR-122-5p, hsa-miR-1224-3p, hsa-miR-1227-3p, hsa-miR-1228-5p, hsa-miR-1229-3p, hsa-miR-1236-3p, hsa-miR-1237-5p, hsa-miR-124-3p, hsa-miR-1245a, hsa-miR-1247-3p, hsa-miR-125b-5p, hsa-miR-1260b, hsa-miR-127-5p, hsa-miR-1273h-5p, hsa-miR-1275, hsa-miR-128-3p,
hsa-miR-1286, hsa-miR-1297, hsa-miR-1298-3p, hsa-miR-1304-3p, hsa-miR-1306-5p, hsa-miR-1307-3p, hsa-miR-130b-5p, hsa-miR-133a-3p, hsa-miR-1343-3p, hsa-miR-136-5p, hsa-miR-138-2-3p, hsa-miR-138-5p, hsa-miR-139-3p, hsa-miR-142-5p, hsa-miR-143-3p, hsa-miR-145-5p, hsa-miR-1470, hsa-miR-148a-3p, hsa-miR-148b-3p, hsa-miR-149-3p, hsa-miR-150-5p, hsa-miR-155-5p, hsa-miR-15a-5p, hsa-miR-15b-5p, hsa-miR-16-2-3p,
hsa-miR-16-5p, hsa-miR-17-5p, hsa-miR-1827, hsa-miR-186-3p, hsa-miR-186-5p, hsa-miR-188-3p, hsa-miR-18a-3p, hsa-miR-192-5p, hsa-miR-195-3p, hsa-miR-195-5p, hsa-miR-196a-5p, hsa-miR-1972, hsa-miR-1976, hsa-miR-199a-5p, hsa-miR-19a-3p, hsa-miR-19b-3p, hsa-miR-200a-3p, hsa-miR-200b-3p, hsa-miR-200c-3p, hsa-miR-204-3p, hsa-miR-204-5p, hsa-miR-208a-5p, hsa-miR-208b-5p, hsa-miR-20a-5p, hsa-miR-20b-5p,
hsa-miR-21-5p, hsa-miR-210-5p, hsa-miR-2113, hsa-miR-2116-3p, hsa-miR-216a-5p, hsa-miR-216b-5p, hsa-miR-218-5p, hsa-miR-219b-3p, hsa-miR-224-5p, hsa-miR-2392, hsa-miR-23b-3p, hsa-miR-24-3p, hsa-miR-2467-3p, hsa-miR-25-5p, hsa-miR-26a-5p, hsa-miR-26b-5p, hsa-miR-2861, hsa-miR-299-5p, hsa-miR-29a-3p, hsa-miR-29c-3p, hsa-miR-301a-3p, hsa-miR-301a-5p, hsa-miR-301b-5p, hsa-miR-302a-3p, hsa-miR-302b-3p,
hsa-miR-302c-3p, hsa-miR-302d-3p, hsa-miR-302e, hsa-miR-302f, hsa-miR-30a-5p, hsa-miR-30b-3p, hsa-miR-30b-5p, hsa-miR-30c-1-3p, hsa-miR-30c-2-3p, hsa-miR-30c-5p, hsa-miR-30d-5p, hsa-miR-30e-5p, hsa-miR-3116, hsa-miR-3126-3p, hsa-miR-3133, hsa-miR-3135b, hsa-miR-3145-5p, hsa-miR-3150b-3p, hsa-miR-3152-3p, hsa-miR-3162-3p, hsa-miR-3175, hsa-miR-3191-5p, hsa-miR-3192-5p, hsa-miR-3199, hsa-miR-320a-3p,
hsa-miR-320e, hsa-miR-326, hsa-miR-328-3p, hsa-miR-329-3p, hsa-miR-330-5p, hsa-miR-335-5p, hsa-miR-339-5p, hsa-miR-340-5p, hsa-miR-3606-3p, hsa-miR-3609, hsa-miR-3612, hsa-miR-362-3p, hsa-miR-3620-3p, hsa-miR-3659, hsa-miR-365a-5p, hsa-miR-365b-5p, hsa-miR-3660, hsa-miR-3678-3p, hsa-miR-3689a-3p, hsa-miR-3689b-3p, hsa-miR-3689c, hsa-miR-3689d, hsa-miR-372-3p, hsa-miR-373-3p, hsa-miR-374a-5p,
hsa-miR-376a-3p, hsa-miR-377-5p, hsa-miR-378a-5p, hsa-miR-379-3p, hsa-miR-380-3p, hsa-miR-383-3p, hsa-miR-3919, hsa-miR-3928-5p, hsa-miR-3929, hsa-miR-3941, hsa-miR-3973, hsa-miR-3977, hsa-miR-411-3p, hsa-miR-424-5p, hsa-miR-425-5p, hsa-miR-4252, hsa-miR-4254, hsa-miR-4259, hsa-miR-4263, hsa-miR-4284, hsa-miR-4287, hsa-miR-429, hsa-miR-4311, hsa-miR-4314, hsa-miR-4327,
hsa-miR-4432, hsa-miR-4437, hsa-miR-4438, hsa-miR-4443, hsa-miR-4465, hsa-miR-4469, hsa-miR-4478, hsa-miR-4486, hsa-miR-4488, hsa-miR-4495, hsa-miR-4505, hsa-miR-450a-5p, hsa-miR-450b-3p, hsa-miR-4511, hsa-miR-452-3p, hsa-miR-4522, hsa-miR-4524a-3p, hsa-miR-4524b-3p, hsa-miR-4526, hsa-miR-4537, hsa-miR-455-3p, hsa-miR-4633-3p, hsa-miR-4635, hsa-miR-4638-5p, hsa-miR-4639-3p,
hsa-miR-4646-5p, hsa-miR-4649-3p, hsa-miR-4649-5p, hsa-miR-4661-3p, hsa-miR-4665-5p, hsa-miR-4667-3p, hsa-miR-4670-3p, hsa-miR-4674, hsa-miR-4685-3p, hsa-miR-4693-3p, hsa-miR-4697-5p, hsa-miR-4706, hsa-miR-4713-3p, hsa-miR-4713-5p, hsa-miR-4717-5p, hsa-miR-4722-3p, hsa-miR-4722-5p, hsa-miR-4728-5p, hsa-miR-4731-3p, hsa-miR-4731-5p, hsa-miR-4742-3p, hsa-miR-4747-5p, hsa-miR-4749-5p, hsa-miR-4753-3p, hsa-miR-4768-3p,
hsa-miR-4768-5p, hsa-miR-4772-3p, hsa-miR-4775, hsa-miR-4780, hsa-miR-4781-5p, hsa-miR-4784, hsa-miR-4789-3p, hsa-miR-4789-5p, hsa-miR-4790-3p, hsa-miR-4793-3p, hsa-miR-4796-3p, hsa-miR-4801, hsa-miR-4802-3p, hsa-miR-4804-3p, hsa-miR-484, hsa-miR-485-5p, hsa-miR-486-5p, hsa-miR-488-3p, hsa-miR-491-3p, hsa-miR-493-5p, hsa-miR-496, hsa-miR-497-5p, hsa-miR-4999-3p, hsa-miR-5001-3p, hsa-miR-500b-3p,
hsa-miR-501-3p, hsa-miR-501-5p, hsa-miR-5010-3p, hsa-miR-502-3p, hsa-miR-503-3p, hsa-miR-503-5p, hsa-miR-504-3p, hsa-miR-5089-5p, hsa-miR-510-3p, hsa-miR-512-3p, hsa-miR-513a-3p, hsa-miR-513c-3p, hsa-miR-513c-5p, hsa-miR-514b-5p, hsa-miR-5186, hsa-miR-518c-5p, hsa-miR-5192, hsa-miR-5193, hsa-miR-5196-5p, hsa-miR-519d-3p, hsa-miR-519d-5p, hsa-miR-520a-3p, hsa-miR-520a-5p, hsa-miR-520b-3p, hsa-miR-520c-3p,
hsa-miR-520d-3p, hsa-miR-520e-3p, hsa-miR-520f-3p, hsa-miR-520g-3p, hsa-miR-520h, hsa-miR-525-5p, hsa-miR-526b-3p, hsa-miR-526b-5p, hsa-miR-532-3p, hsa-miR-544a, hsa-miR-548ah-5p, hsa-miR-548l, hsa-miR-550b-2-5p, hsa-miR-552-3p, hsa-miR-5571-5p, hsa-miR-5586-3p, hsa-miR-5589-5p, hsa-miR-5590-3p, hsa-miR-562, hsa-miR-568, hsa-miR-5690, hsa-miR-5694, hsa-miR-5697, hsa-miR-5698, hsa-miR-571,
hsa-miR-5787, hsa-miR-582-5p, hsa-miR-589-3p, hsa-miR-590-3p, hsa-miR-595, hsa-miR-603, hsa-miR-6079, hsa-miR-6086, hsa-miR-6134, hsa-miR-615-3p, hsa-miR-619-5p, hsa-miR-636, hsa-miR-638, hsa-miR-640, hsa-miR-642a-3p, hsa-miR-642b-3p, hsa-miR-649, hsa-miR-6499-3p, hsa-miR-650, hsa-miR-6500-5p, hsa-miR-6504-3p, hsa-miR-6506-5p, hsa-miR-6511a-3p, hsa-miR-6511b-3p, hsa-miR-6512-3p,
hsa-miR-6515-3p, hsa-miR-6516-5p, hsa-miR-658, hsa-miR-660-3p, hsa-miR-661, hsa-miR-665, hsa-miR-6719-3p, hsa-miR-6720-5p, hsa-miR-6722-5p, hsa-miR-6727-3p, hsa-miR-6728-3p, hsa-miR-6729-5p, hsa-miR-6730-3p, hsa-miR-6731-5p, hsa-miR-6741-3p, hsa-miR-6742-3p, hsa-miR-6747-3p, hsa-miR-6751-5p, hsa-miR-6752-3p, hsa-miR-6764-3p, hsa-miR-6777-5p, hsa-miR-6778-3p, hsa-miR-6779-5p, hsa-miR-6780a-3p, hsa-miR-6780a-5p,
hsa-miR-6783-3p, hsa-miR-6784-3p, hsa-miR-6785-5p, hsa-miR-6787-3p, hsa-miR-6788-5p, hsa-miR-6790-3p, hsa-miR-6791-3p, hsa-miR-6792-5p, hsa-miR-6794-3p, hsa-miR-6799-5p, hsa-miR-6801-3p, hsa-miR-6803-5p, hsa-miR-6806-3p, hsa-miR-6808-5p, hsa-miR-6809-3p, hsa-miR-6810-3p, hsa-miR-6814-5p, hsa-miR-6817-3p, hsa-miR-6819-3p, hsa-miR-6821-3p, hsa-miR-6824-3p, hsa-miR-6829-3p, hsa-miR-6833-3p, hsa-miR-6836-3p, hsa-miR-6838-5p,
hsa-miR-6843-3p, hsa-miR-6846-3p, hsa-miR-6846-5p, hsa-miR-6848-3p, hsa-miR-6848-5p, hsa-miR-6849-3p, hsa-miR-6851-5p, hsa-miR-6852-5p, hsa-miR-6859-3p, hsa-miR-6862-3p, hsa-miR-6865-3p, hsa-miR-6869-5p, hsa-miR-6873-3p, hsa-miR-6874-5p, hsa-miR-6877-3p, hsa-miR-6878-3p, hsa-miR-6880-5p, hsa-miR-6881-3p, hsa-miR-6882-5p, hsa-miR-6883-5p, hsa-miR-6884-5p, hsa-miR-6889-3p, hsa-miR-6889-5p, hsa-miR-6890-3p, hsa-miR-6893-5p,
hsa-miR-6894-5p, hsa-miR-7106-5p, hsa-miR-7108-3p, hsa-miR-7109-5p, hsa-miR-7110-3p, hsa-miR-7111-3p, hsa-miR-7151-3p, hsa-miR-7154-3p, hsa-miR-7160-5p, hsa-miR-760, hsa-miR-765, hsa-miR-766-3p, hsa-miR-766-5p, hsa-miR-769-3p, hsa-miR-7703, hsa-miR-7843-3p, hsa-miR-7847-3p, hsa-miR-7851-3p, hsa-miR-7855-5p, hsa-miR-7973, hsa-miR-8052, hsa-miR-8055, hsa-miR-8079, hsa-miR-8085, hsa-miR-8485,
hsa-miR-873-5p, hsa-miR-877-3p, hsa-miR-887-5p, hsa-miR-888-5p, hsa-miR-890, hsa-miR-9-5p, hsa-miR-922, hsa-miR-92a-3p, hsa-miR-93-5p, hsa-miR-939-3p, hsa-miR-940, hsa-miR-95-5p, hsa-miR-96-3p, hsa-miR-98-5p, hsa-miR-99a-5p
